microRNA set: iron ion transmembrane transporter activity (GO:0005381)
Species: Homo sapiens
Database: miEAA, GO Annotations indirect mature

microRNAs (150):
- hsa-miR-383-5p
- hsa-miR-155-5p
- hsa-miR-205-5p
- hsa-miR-3926
- hsa-miR-6830-3p
- hsa-miR-4755-5p
- hsa-miR-508-5p
- hsa-miR-612
- hsa-miR-24-3p
- hsa-miR-218-5p
- hsa-miR-182-5p
- hsa-miR-3689c
- hsa-miR-548c-3p
- hsa-miR-939-3p
- hsa-miR-25-3p
- hsa-miR-30c-1-3p
- hsa-miR-3614-3p
- hsa-miR-661
- hsa-miR-6771-3p
- hsa-miR-1233-5p
- hsa-miR-1199-3p
- hsa-miR-4696
- hsa-miR-3614-5p
- hsa-miR-6831-5p
- hsa-miR-9-5p
- hsa-miR-423-3p
- hsa-miR-511-5p
- hsa-miR-5699-3p
- hsa-miR-200c-5p
- hsa-miR-3927-3p
- hsa-miR-16-5p
- hsa-miR-6760-5p
- hsa-let-7g-5p
- hsa-miR-4649-3p
- hsa-miR-149-3p
- hsa-miR-203b-3p
- hsa-miR-6799-5p
- hsa-miR-10a-5p
- hsa-miR-3689b-3p
- hsa-miR-92a-3p
- hsa-miR-6127
- hsa-miR-450a-1-3p
- hsa-miR-15b-5p
- hsa-miR-4725-5p
- hsa-miR-367-3p
- hsa-miR-4793-3p
- hsa-miR-137-3p
- hsa-miR-122-5p
- hsa-miR-550a-3p
- hsa-miR-4478
- hsa-miR-7703
- hsa-miR-6778-5p
- hsa-miR-6512-3p
- hsa-miR-339-5p
- hsa-miR-6720-5p
- hsa-miR-6853-5p
- hsa-miR-6884-5p
- hsa-miR-1827
- hsa-miR-6777-5p
- hsa-miR-4776-5p
- hsa-miR-4728-5p
- hsa-miR-7106-5p
- hsa-miR-3689a-3p
- hsa-miR-766-3p
- hsa-miR-4421
- hsa-miR-4663
- hsa-let-7b-5p
- hsa-miR-4520-2-3p
- hsa-miR-4736
- hsa-miR-4458
- hsa-miR-539-5p
- hsa-miR-92b-3p
- hsa-miR-5694
- hsa-miR-6883-5p
- hsa-miR-665
- hsa-miR-6129
- hsa-miR-4451
- hsa-miR-6513-5p
- hsa-miR-485-3p
- hsa-miR-4766-5p
- hsa-miR-1-3p
- hsa-miR-8077
- hsa-miR-6785-5p
- hsa-miR-582-5p
- hsa-miR-4729
- hsa-miR-940
- hsa-miR-30c-2-3p
- hsa-let-7e-5p
- hsa-miR-655-5p
- hsa-miR-485-5p
- hsa-miR-6846-3p
- hsa-miR-6780a-5p
- hsa-miR-3190-5p
- hsa-miR-374b-5p
- hsa-miR-6873-5p
- hsa-miR-196a-3p
- hsa-miR-4655-5p
- hsa-miR-3122
- hsa-miR-4446-5p
- hsa-miR-6130
- hsa-miR-6889-5p
- hsa-miR-6825-5p
- hsa-miR-98-5p
- hsa-miR-3133
- hsa-miR-484
- hsa-miR-6779-5p
- hsa-miR-101-3p
- hsa-miR-5006-3p
- hsa-miR-6849-3p
- hsa-miR-4500
- hsa-miR-887-5p
- hsa-miR-628-5p
- hsa-let-7c-5p
- hsa-miR-1908-3p
- hsa-miR-4535
- hsa-miR-646
- hsa-let-7a-5p
- hsa-miR-30b-3p
- hsa-miR-6788-5p
- hsa-miR-3140-5p
- hsa-miR-6501-3p
- hsa-miR-6500-3p
- hsa-miR-451b
- hsa-miR-6808-5p
- hsa-miR-3913-5p
- hsa-miR-711
- hsa-miR-6893-5p
- hsa-let-7f-5p
- hsa-let-7i-5p
- hsa-miR-3667-5p
- hsa-miR-4510
- hsa-miR-32-5p
- hsa-miR-186-5p
- hsa-miR-33a-5p
- hsa-miR-7850-5p
- hsa-miR-10b-5p
- hsa-miR-4529-3p
- hsa-miR-363-3p
- hsa-miR-7160-5p
- hsa-miR-6860
- hsa-miR-3187-5p
- hsa-miR-5189-5p
- hsa-miR-1537-3p
- hsa-miR-3929
- hsa-miR-1285-3p
- hsa-miR-548s
- hsa-let-7d-5p
- hsa-miR-580-3p
- hsa-miR-1273h-5p
- hsa-miR-6133
